methylated-DNA-[protein]-cysteine S-methyltransferase activity
Dictyostelium discoideum, Gene Ontology annotations

Catalysis of the reaction: DNA (containing 6-O-methylguanine) + (protein)-L-cysteine = DNA (without 6-O-methylguanine) + protein S-methyl-L-cysteine.

Identifier: GO:0003908
Synonyms: DNA-6-O-methylguanine:[protein]-L-cysteine S-methyltransferase activity; MGMT
Parent terms: is a S-methyltransferase activity; is a protein methyltransferase activity
Aspect: molecular function
Evidence codes: IEA electronic annotation; ISS sequence or structural similarity

Genes annotated directly (1):
- mgmt (6-O-methylguanine-DNA methyltransferase): enables, IEA; ISS
